Organism: Mus musculus
Source: miEAA, miRTarBase mature

microRNAs (15):
mmu-miR-1949 mmu-miR-3071-5p mmu-miR-3086-3p mmu-miR-328-3p mmu-miR-331-3p mmu-miR-331-5p mmu-miR-344b-3p mmu-miR-465a-5p mmu-miR-465b-5p mmu-miR-465c-5p mmu-miR-486a-5p mmu-miR-486b-5p mmu-miR-5098 mmu-miR-5112 mmu-miR-702-3p

microRNA set: Nkain3
